microRNA set: regulation of intracellular steroid hormone receptor signaling pathway
Species: Mus musculus
Database: miEAA, miRPathDB GO Biological process mature

microRNAs (13):
- mmu-miR-135a-5p
- mmu-miR-135b-5p
- mmu-miR-23a-3p
- mmu-miR-23b-3p
- mmu-miR-34c-5p
- mmu-miR-449a-5p
- mmu-miR-449b
- mmu-miR-449c-5p
- mmu-miR-503-5p
- mmu-miR-511-5p
- mmu-miR-532-5p
- mmu-miR-582-5p
- mmu-miR-664-3p
